Gene list: POU6F2
Organism: Homo sapiens
Source: Harmonizome dataset JASPAR Predicted Human Transcription Factor Targets 2025
Set type: transcription factor
Association: target gene-transcription factor associations predicted using known transcription factor binding site motifs
Measurement: association by computational motif search
Link: https://ncbi.nlm.nih.gov/gene/11281

Genes (1431):
H4C15, PRR20E, LYG2, COPS2, DDI2, LIPI, OR2L5, TRIM6-TRIM34, OR8I2, GBP2, MSR1, TAFA2, DUSP28, OR8U1, DEFB114, POLR1B, IL17D, CD200R1, OR14I1, OR4K2, HTR3E, PRR27, DOT1L, VDAC2, DNM3,
ITGA10, ABCA10, DEFB130A, GLIS3, GRID2, LUZP2, VCL, DEFB112, CDC14A, SLC9A4, SMR3A, GABRA1, H2BC4, OR5AR1, CLK4, CLCN3, KIF5A, OR6P1, OR6C2, DEFB130B, SLC38A1, OR51B2, OSTN, APOL3, GOLGA8N,
OR2L2, RGS18, KRT28, NPVF, PPM1A, EFCAB3, PP2D1, PDK4, ZNF24, PBX1, GYPE, LIX1, FCER1A, IMPG1, NNT, KCNJ2, TGFBR1, EYS, GPR141, AKR1C1, ANKEF1, GIMAP2, ZNF485, SFTA2, WDR26,
OR2T11, OR4F15, OR5AL1, PMEL, IL18R1, OR6N1, MAGT1, IL17F, SCN8A, REG3A, OR5L1, CATSPERB, OR4K5, VWA2, KCNMB3, TRIM49D2, SPTA1, UCHL1, LYPLAL1, OR10K1, FMO4, SCYGR1, RIPOR1, PCDHGA12, HECA,
FAABTP, ADAM18, MRPL48, ARTN, TNP2, GIMD1, NPIPB6, TRIM64, PITRM1, FCAR, ZNF235, TRIM51G, RGS21, OR4C16, AGR3, CTIF, CPA4, BPNT1, SLC9A9, SSU72L3, TNFAIP3, OR4E2, PRPH2, GLYATL3, OR4M2B,
CD200R1L, EVI5, CMC2, TUSC3, LYRM9, TDRD15, GTPBP1, STEAP2, GOLGA8T, GOLGA8H, PCDHGA10, ANXA1, NEK1, DUXB, OR4C13, OR6C75, CFHR2, TAF11L12, PLPP6, OR10P1, GOLGA8J, OR8J2, NDST4, CELA2B, KRTAP4-8,
RFPL4AL1, ELMOD3, API5, GFRA1, ITPRID1, MITF, CD163, OR2M3, STAT4, RRAGB, KLB, DNAJC5G, TMPRSS11D, MALRD1, OR4P4, PYDC2, SLC34A2, MYH8, FKBP7, ICOS, ETFBKMT, APH1B, ZMAT4, PPP1R3C, ELMOD1,
TRIM40, OR7D4, KRTAP8-1, GOLGA1, P2RY12, SEMA6D, OR10G7, FCRLB, PDE8B, IL18RAP, DORIP1, OR2A1, DTX3L, SMARCA4, DCTN3, FPR1, IMMP1L, OR4K17, SPINT4, GKN2, LEAP2, RBMX, CDH19, GRIA1, RBMXL2,
MYO3A, FUBP3, OR4N5, TARBP2, ACSM2A, OR8B8, ZFAND2B, TCF7L2, APBB1IP, TEK, IL38, EQTN, SUGCT, RNASE12, RRH, H2BC18, TARP, ACRV1, CAPN13, ZBED6, ZC3H11A, TNFRSF11B, UBE2E3, OR7E24, H2AC4,
GPC3, NLRP2B, DRAXIN, OR5W2, ZFHX4, MTUS2, DPH6, ADPRH, TBR1, OR4A16, TMEM63B, TAAR8, VPS72, ZNF22, AARSD1, NDNF, KRT222, TAS2R39, MED7, STRADB, GRWD1, STK35, NDST1, OR11H4, MYH15,
LECT2, CMKLR2, PCDHGB3, DRC8, HERC5, OR13C5, OR13C2, PNKD, MAGOHB, TRIML2, OR2L3, VSIG2, FNDC7, LYRM7, KRT32, MPZ, LRRC37A2, MRPL19, TIRAP, H3C7, BRINP2, CNTN1, MUC15, BPIFB6, TRIM23,
SLC2A11, KRTAP22-1, LCE3C, IL33R, OR8H2, TINAGL1, ZRANB1, AASDHPPT, OR13C9, NANOG, SLC13A1, IL31RA, PEX7, SEMA3C, GJE1, DRD3, LYZL4, RNPEP, CD101, HTRA1, PCYOX1L, OR5D18, TGIF1, PNN, RAC2,
AKAP17A, RGPD2, ADAMTS13, RAPGEF3, MAGEB1, PMP22, DPH2, IGSF6, FRK, CFHR1, SNTN, KRTAP19-5, H2AC11, NME9, BCAS4, AK5, PCDHA4, TRAFD1, CTXN2, SCPPPQ1, PCDHA1, ZC3HAV1, CD300E, LRRTM3, FRMPD4,
OR6C76, CYP3A7-CYP3A51P, OR14L1, ATP10B, CYLC2, POLR1A, MFSD1, LCE3A, OR5A2, PATE4, IFNE, SCIMP, LRRC59, INSL5, GPNMB, ARPP21, MSMB, SOX4, SSU72L5, TRAK2, GULP1, GOLGA8Q, CFAP126, FMC1-LUC7L2, OR4N2,
SSU72L6, CHMP4B, OR4F29, OR4F16, DGLUCY, SMC4, OR2J2, PCDHGA3, PRAMEF8, GLMN, KLRC4-KLRK1, PKN2, LGALS9C, MIOS, SCHIP1, IFNAR1, OR2B11, KRABD5, TAAR9, TLR7, OR2L13, PCDHB13, OR5I1, TAS2R40, ZNF76,
PABPC5, GJA8, CFAP44, SLC25A46, GABRR2, DPPA3, LCE2A, ABCA6, OR1Q1, KCTD6, MFAP1, ZNF582, FAM216A, SLC22A7, MIURF, KERA, ATF7IP, PIK3C2G, ANXA2, FBN2, TAX1BP1, PAX4, SLC31A2, BCL2A1, LPAR4,
SMARCAD1, CYCS, MGA, DDX59-AS1, CD82, TRIM48, OR3A3, EXOSC3, RGMB, PCDHGC3, SLC4A2, DTX4, CNGB3, YY2, ARMC2, CR1, DEFB110, MRPS15, RAB33B, TMEM254, FIG4, ENPEP, NWD1, MRPL40, HSFY2,
L3MBTL1, TMEM222, LRRC52, GPR65, GMPS, RASAL2, PCDHB16, DMTF1, ZSCAN20, TRIM21, CXCL10, SIRT1, TM4SF4, IFNA13, COL4A2, NPM3, CASP8, FPGT-TNNI3K, LOC105378220, CD70, DEFA1B, DEFA3, DEFA1, APOOL, ZDHHC7,
PPP1R2C, ADGRL2, ATXN7L3B, GCLC, AGPAT5, PLN, TM9SF4, MS4A1, POU1F1, IL15, ZEB2, MS4A4A, CFH, PLXNA4, CRLF2, SLC30A3, HEMGN, APEX1, CPNE2, PLCZ1, ANGPTL1, OR4A5, COL14A1, ERMN, FMO3,
NECAP1, COASY, XRRA1, SPCS2, ATXN2L, BUB1B-PAK6, RFPL4A, MRAP, CLVS2, ETNK1, OR51M1, NSRP1, RYR1, NPFFR2, GNG11, TREML1, PMF1-BGLAP, NDUFB4, PTP4A1, ZFP37, SLC39A12, ZNF385C, PAK4, OR8H3, CRISP2,
VIM, CLCN5, TMEM106B, GABRG2, KRT35, KRTAP17-1, SCO1, TBC1D8B, OR4Q3, CHGB, ACSF3, ESM1, GALM, HIKESHI, SNU13, OR7A5, OR7C1, RBM27, SNX12, LRCOL1, COX6A2, OR13A1, H1-4, TMEM252, SMTN,
DAZL, MUC20, STAM, SLC26A3, P2RX3, IL23R, CDCA4, ACSS3, SEC23B, CISD1, IMPG2, POLK, REXO2, FAM174A, PAPPA2, ZBED3, H2AP, CETN3, KANSL3, FER1L5, MSGN1, KCNF1, OR8B3, SRRM2, SPOP,
HINT2, ARHGEF26, GSTA1, GSTA2, LRRC61, MNAT1, MEI4, ZHX2, ATP1B2, MAGED4, LALBA, CTTN, SNX10, ST20-MTHFS, CDKL4, KLHL4, RAB25, VCF1, MGARP, HYAL4, OR8S1, MIPEP, MS4A4E, FYCO1, CDK7,
OR1C1, CCR2, CPM, OR51G2, ZMPSTE24, CHMP6, CWC22, AADAC, PDIA5, CAPN7, XIAP, PLXNC1, SGMS2, DISP1, CCNG1, SNRNP48, OR2AT4, ADAM28, ZNF18, PCCB, HIF1AN, LUM, EIF5, VCX3B, ANKRD46,
OXSM, SLC22A14, FOXG1, OR52E5, OR1S2, KDM8, ENPP4, LCE1E, OR10G3, ERC2, TFAP2B, ZNF365, OTOL1, INO80B, PRMT8, KLHL8, KRT39, MS4A8, LCE1A, ZPBP, FAM3D, OR6C6, CDK10, CLDN18, GPR52,
FASTKD1, ABCB11, CAV2, NUCKS1, TAAR1, OR4C11, ITGBL1, BPY2C, MUC13, RTRAF, LITAFD, CLDN14, FAM47E-STBD1, KIF20B, ATP6V0D2, DLX1, WDR3, MAP3K7CL, PPP4R4, H4C7, PNLIPRP1, OR6X1, ATXN1L, IGFL1, TM7SF3,
OR10A3, RBMS3, WDR54, R3HCC1, ZBBX, KRTAP27-1, LDHD, LY6S, TAF11L11, ANO2, EVI2A, FRG2C, OR12D3, OR4C15, CACYBP, RIPK2, BUB1, OR6Y1, PCNX4, SLC6A7, ACY3, ABRACL, ZNF727, PPIG, ACOD1,
ANKRD22, VPS45, THAP5, PNPLA8, PARVB, AARD, GPR180, STMP1, KRTAP21-3, DMAC1, KLRC4, OR12D1, TBK1, OR1J4, CFHR3, COX7A2, LYST, PXYLP1, EPCIP, CCDC54, OR5F1, CERKL, OR13G1, MRGPRX1, SEMA3E,
IQCF5, KBTBD11, GPKOW, VRK1, NADK, NR2F2, CAPZA2, PRSS41, GIMAP1, GIMAP1-GIMAP5, ITFG2, DNAJC8, MCF2, OR8G3, DTHD1, EIF5AL1, FASTK, TBX6, CCDC83, GNAS, TMC5, TAF11L2, MANEAL, ABCA9, HRNR,
LRRK2, MID2, NEURL3, GDI2, TGM2, RAB44, STX19, LRRN3, CNTF, ELK4, SLC2A14, OR56B4, ERBIN, SMCP, TRIM64C, STK26, RADX, PRR23D2, ASB15, SENP8, CCDC192, RBM33-DT, BLOC1S2, GYS2, LDHB,
CSN1S1, DEFA4, KRTAP13-3, CCNB3, NBAS, IKZF3, ZNF17, USP53, SERF1A, SERF1B, DGUOK, IMMT, SH3D19, CYP2A6, ZKSCAN2, ZNF302, SCGB2B2, MINDY2, RRAD, LHFPL1, MLANA, ADAD1, OR13D1, PDGFRA, OR8B2,
KIF2B, SLC44A1, TRIM74, CEP97, CENPO, OR5M11, C1QTNF1, IAH1, MBNL3, ZGRF1, TAS2R4, RLBP1, SMC1B, USP4, ARSH, EBLN1, SEMA4B, TCEAL7, QPCTL, DNPEP, ZNF620, ZNF619, LHFPL2, GFRAL, OR5P2,
BATF2, MUC21, PFDN4, TAS2R7, MMP28, ARB2A, NRG1, GPA33, KRTAP1-4, TGFB1I1, RNF222, OR14A2, OR5H15, NEBL, MAMDC2, TRIM58, MB, GSTO1, TXLNA, FRG2B, FRG2, BZW2, CRNKL1, DKK2, KRTAP21-2,
OR1L3, SEMG1, LIN28B, MON1B, WDR72, MRLN, EYA4, COMMD4, RAB5B, GOLGA8A, OR2T5, SCTR, CLPSL1, TMEM178A, SDHAF4, ACOT1, CCM2, BTNL2, LMO1, NCR1, OR14C36, COG6, OR4L1, LYZ, DNASE2B,
LCE1F, EHD1, SAA2, TOM1L1, MTRES1, FXR1, INPP5F, P2RX4, BCKDHB, TSACC, GIMAP6, KRTAP4-9, LOC100996750, DPP6, LCE4A, OR10K2, MOV10L1, MGAT5, RPF1, KRTAP2-2, JHY, CEP295NL, TLE4, COQ8A, KRTAP20-4,
CST9, PRAMEF17, LYG1, ANKRD33, CHIA, LPGAT1, MYH1, DMXL1, LPAR5, ZDBF2, NDUFS7, REPIN1, MAPRE2, METTL2A, METTL2B, DNAJC18, AGBL3, OR7A17, PCDHA5, CPA5, SERPINB7, OR52P1, TFEC, CD163L1, MTRF1,
MFSD11, CRPPA, SORT1, IL21, OTX2, DERA, NNAT, DEFB106A, LRRC69, CD69, SYTL4, PDE6C, GYG2, STK16, GLB1L, YTHDC2, AKR1E2, SLC15A5, NAP1L2, TFB1M, FABP9, KLC3, SSUH2, IARS2, DYTN,
ANKS4B, FOLR2, OR51B6, CATSPER3, DEUP1, NPIPB7, LURAP1L, ATL1, OR5AU1, PDHA2, POU6F2, CPB1, IGSF10, ATP10D, OR56B2, ARG2, AGR2, KRTAP20-3, KAT8, TRIM49C, TSC1, ABCC9, NEK3, CST9L, NOX3,
IFI44, FANCL, OPN1MW3, GADL1, EAPP, KRTAP19-1, ZNF583, NAPG, CHCHD5, PI16, PMPCB, WDR76, PCDHA7, SNRPD2, ADORA3, DCLRE1B, OR10G9, OOSP4B, MYO1B, BPIFA3, MACF1, MBIP, GDNF, FAF1, CLDN24,
KNL1, PIAS2, SYVN1, IBSP, UNC13B, PROSER1, DBF4B, COPS3, POLR2G, MEI1, TRAPPC2, OFD1, TRAF1, SUN3, MYEF2, GRAMD2B, RRP15, CAND1, CD1E, MSH5, OVCH2, VWA5A, ASB4, CMTM1, CAMSAP2,
HMSD, CSF1, CTNNA3, NUSAP1, ZKSCAN3, CNTNAP2, GALR3, ITGA2B, CRISPLD1, BYSL, MED20, PPEF2, RNFT1, TAS2R43, CENPW, ATP5PB, ARHGAP9, SLC18B1, USP8, DCAF8, ALPK2, CSMD3, HNF1A, AQP8, CNBD1,
COX6C, PRR5L, NAMPT, CHST7, FCGR3B, LOC124905743, MYCBP2, SHPRH, AIM2, SENP6, FAM8A1, C8B, INSIG2, MOGAT1, EIF2S3B, OR2D3, KRTAP4-11, FOCAD, ARHGAP44, LARP7, TRIM73, DPT, FITM1, PRP4K, ZNF197,
SMIM35, SRGN, CYP4V2, ADAMTS6, THEMIS, HYLS1, CXXC1, TMEM165, USP34, CDK5RAP3, PCDHGA6, CYP4Z1, XAF1, HINT3, ADH7, LMCD1, TCP11, TSLIG1, PLCL1, IDS, RGSL1, SOS1, GIMAP4, SLC25A30, CMTM7,
COQ6, OR4A47, ODAPH, GALNT15, KLRK1, FGFR4, SPRR1A, NLRP10, CPAP, DDX56, RASGRP1, CDC16, TMEM37, TLR10, ADGRG4, CP, PTRH2, CD300LG, TRIM42, TMEM154, ZNF843, ALDH8A1, TOX4, CPLX4, GAGE12B,
BCHE, HORMAD2, GOLGA8B, PCDHA6, CEP295, INPP1, SLC25A14, CCDC81, KRT25, PCDHB8, OR6C65, GJB4, OR4Q2, GJC3, NEDD1, NDUFV2, KLRB1, ZPLD1, ZAN, MTR, SPANXN3, SPANXN2, ZFP1, MPEG1, UGT2B17,
FFAR2, LPL, NUTM2G, IFIT5, RUNX1, VEGFD, RYBP, TMIGD3, SPATA31F3, RHOH, SRFBP1, NREP, UGT1A10, PPP1R11, RHEX, MARCKS, CLEC3B, ST8SIA5, OR6C68, IFNA1, ZNF132, CCDC167, SFRP4, LCE7A, GPRC6A,
FAM170B, SRI, CYP7A1, ANGPTL3, GALNT12, LSM12, OR8J3, FGF12, TMEM140, TMPRSS15, ZNF2, IL26, SLCO1B3, BBS2, UFC1, TMSB15C, SERPINI2, SPRR2D, PIAS1, PROCR, SRD5A3, OR2T27, COPS4, PHACTR2, BRWD1,
USP18, OCSTAMP, FAM170A, FLG2, NR2F1, ROS1, OR4D10, RIC1, IL20RB, HPRT1, MAPK15, PTGDR, ANXA8L1, DHDDS, CLEC17A, SERPING1, MYRIP, NDUFS5, H2AZ2, STYK1, CCDC175, NUBPL, PACRGL, DOK5, LDLRAD4,
WDPCP, TOM1, VPREB1, TOMM34, GPR156, MACC1, CASQ2, PQBP1, OR10AG1, AK9, NTPCR, CA6, BMP15, PLCG2, TRAPPC3L, SDR42E1, LSM6, TMEM72, ZNF124, AP1M1, RBAK-RBAKDN, PCDHB4, FAM209B, POC5, PGBD1,
CREB5, DHCR7, PRKD1, CAPZA3, FAM124A, XPOT, MROH7, IL17RB, OR10H2, IFNB1, ZNF705G, OSBP2, ACY1, SLCO1C1, OR4F21, OSGEP, NPL, SPMIP6, GMNN, FKBP4, MS4A15, HAO2, RCAN2, ZNF830, ESYT3,
PALS2, HECTD2, BACC1, FGG, GLRX, IL34, NSUN4, CSRP1, NUDCD2, HTATSF1, CCNYL1, RSPH9, CTSL, SNIP1, HSPA4L, LARP1, TMEM234, RNF185, DNMBP, RNASEK, PTH1R, CR2, TMEM273, PAIP2, ZNF519,
CPNE9, OSBPL9, SIDT1, PPDPFL, RIGI, GMNC, KRTAP3-2, KRTAP6-2, KRT26, PRODH2, PLPPR4, EIF3E, IFIT1, PPP2R5B, AAR2, SSU72L2, SSU72L1, SSU72L4, MYPN, ACYP1, SFTPA1, FERMT1, TRIP4, PCLAF, SLCO1B3-SLCO1B7,
RALGPS2, CDC42EP3, IFNA10, IFNA17, HAO1, OR8A1, CLEC7A, GYPB, NDFIP2, A1CF, TARM1, AMTN, ARL4D, PGC, LVRN, DPPA4, OR7C2, OR2J3, SYT1, ARHGAP5, USP48, CCDC152, MORN5, NUF2, DEFB127,
NFYC, ASB8, FDCSP, FCHO1, SIN3A, TPCN1, DRC10, S100A7A, PALMD, SEH1L, NMUR2, ADAM20, NEUROD6, SREK1, NDUFA8, GJA10, PTPMT1, AFTPH, OR8K1, FAM240A, DYNC2LI1, DCT, HOXC10, ZNF526, SH3YL1,
LGALS3, PLA2G4A, PRDM1, LMOD3, CEP120, ANKRD30B, CER1, DEFB113, IFNA14, TEX101, GALNT14, LEFTY1, SPTSSA, ZBTB3, MCUB, TSPAN13, OR7G1, MORF4L2, SEZ6, ASB11, TRPA1, NOX5, COQ10B, VPS13A, TCEAL6,
TMEM17, MS4A18, RNF180, LIPH, PCDHB1, FIBIN, CFC1, KCNE2, MRPL3, ZFC3H1, OLR1, HDGFL1, DEFB131B, RASSF6, TRMT11, NAXE, PARN, PABIR1, BMP4, GSTO2, HTN3, NPIPA5, CHRNA9, CEP162, CNKSR2,
PCDHGA2, BLOC1S4, SCYL2, KMO, OR5AC2, EMCN, FABP2, YPEL5, LAMTOR3, NR0B1, CTLA4, MROH2B, UTS2R, SS18L2, PSMC2, CALHM6, CLCA4, OR52N4, ZEB1, OR4C12, TMEM67, AQP3, CHURC1-FNTB, NAT9, SLC38A12,
MFN1, ASPN, MEF2C, NXF2B, PI3, LIMK2
